Organism: Homo sapiens
Source: Harmonizome dataset TISSUES Text-mining Tissue Protein Expression Evidence Scores
Set type: tissue
Association: protein-tissue associations from automated text-mining of biomedical literature
Measurement: association by text-mining

Genes (32):
CYP1B1 AHR CYP1A1 GJA1 EMP1 AKR1A1 TBX5 AXIN2 MYOCD UBE2K YBX1 AXL STX2 AQP1 NQO1 TP53 WNT3A GLB1 KRT19 HRAS GSK3B GATA4 TNNI3 HNF4A CCN2
MET AKR1B1 DPP4 CDH2 BMP4 HSP90AA1 TNNT2

Gene list: adult liver stem cell line
